Organism: Homo sapiens
Source: miEAA, NPInter mature

microRNAs (1):
- hsa-miR-370-3p

microRNA set: RN7SL480P
